Transcription factor: ZNF506 (zinc finger protein 506)
Species: Homo sapiens
Database: ChEA3 tissue library, all tissues
Content: genes co-expressed with the factor in samples of this tissue

Co-expressed genes (300):
ORC6, TRUB2, TSPAN10, CHST12, RPS6KA5, ZNF583, KPNA5, GATD1, ZBTB8A, RPS3AP24, TBC1D8B, C15orf40, ZBTB8B, OPHN1, SLC35E3, ZNF556, ZNF70, TBC1D30, NEK5, ZNF26, WDPCP, SAG, CDKL5, ZNF445, MPV17L,
DISP2, ORC4, ABCB5, USP8, DAPK2, RP11-331G2.6, AP1M1, HAP1, PEX26, GJC1, L2HGDH, WTIP, ZNF726, AP4S1, HERC2P8, CA5A, HERC2P5, SMAD2, ZNF793, C5AR2, HCAR1, RP11-21G15.1, HELB, TSLIG3C, METTL2B,
OPA3, FAM221A, ZNF891, GOSR1, ADAMTSL3, ZNF554, GEMIN6, RP1-272E8.1, RP5-1000K24.2, CYSLTR1, MCF2L2, EBPL, KRT18P35, ZNF283, MGC2752, C2orf81, CCDC122, C4orf36, CNKSR3, RP11-307A17.2, OR7E94P, LYPD5, ZBTB25, CATSPERG, CCNB3P1,
GTF2IRD2, METTL2A, FLT3LG, AC129778.2, RP11-153I24.5, TCEANC2, MED15P9, PCSK7, HNRNPA1P54, RASGRP3, BCAS4, TMEM45A, ATF6B, CRPPA, ZNF791, ABCC9, ZNF716, TMEM192, BTBD9, TRIM73, CMB9-22P13.1, AGO3, ZNF8, NEDD4, CRX,
TCF23, XPNPEP3, RP11-339B9.1, OLA1P3, ZNF788P, CMC2, SLC13A4, ACBD7, RP11-624D20.1, METTL21A, MANSC1, NMNAT1, SLC9A4, UPF3B, ORAI2, SHISA9, MGAT4C, ZNF527, GPR155, LRRC57, ZNF774, TRIM72, ZKSCAN3, FAM241A, PCDHA4,
ZNF713, KLHL33, ATP1A4, ZNF670-ZNF695, ARMC10, AC156455.2, ELOCP33, NOL9, CFAP97D1, CEACAMP10, ZNF850, XKR4, RPAP2, FBXL20, SLC22A25, MRPS33, ZNF486, SPINK9, AC005154.7, RP11-286N22.8, CYB5R5, IHO1, C2orf92, C2CD3, YIPF4,
SBF2, MYEF2, PDE6A, FTLP10, NPFFR1, KAT7, MORN3, AC111200.2, ATXN3, ZBTB20, ZNF347, HEMK1, KCNG4, SLC25A16, OLA1P2, GABPB2, HINFP, ODF2L, USHBP1, MIPOL1, RSPH3, SFT2D2, PDE12, PGBD4, RIPPLY3,
MPLKIP, ZNF766, PKD2L2, TMEM212, SPACA6, TOGARAM2, FRK, DUSP28, AL354828.2, SRGAP3, SENP7, FOXL2NB, SPIRE2, ZNF383, PSPN, RP11-46I8.1, ASB3, CFLAR, SLC27A5, HOOK3, PCDHA9, CSPG4P12, FRMPD1, ACBD4, ASPA,
FFAR4, EFCAB11, TMEM266, ZNF431, FTO, ZDHHC24, ZNF382, RP11-566K19.12, TTC7B, STMND1, XKR9, KIAA1328, RNF115, POMK, ADAMTS4, INSC, RDH13, ATP13A5, IZUMO2, CLN5, TMEM213, C9orf85, ACOT11, ZNF785, AC012454.4,
CTD-2521M24.4, LRCH3, SLC14A2, NCALD, ZNF814, FUT2, CAMK1D, KCNMB1, INTU, LINC02210, TCAF2, RILPL1, PKD1L2, KCNJ15, AP005901.1, SULT1B1, INMT, KIR3DX1, NUGGC, NOS1, ZNF100, ZNF101, CNR2, GNRHR2, ANKRD36B,
CCDC38, KIN, TUBD1, ASTN2, FAAP24, RP1-34L19.1, NDUFV3, PLEKHA5, ZNF169, PAAF1, ZNF843, RP11-270M14.1, ZNF674, OPRD1, POLR2J3, ZNF320, ZNF280D, TSHZ3, COLEC11, TSLIG1, AC073065.3, AOC4P, RPP14, COL28A1, MAPKAPK5,
SCAND2P, SCLY, CFAP54, HLA-DQA1, RP11-390M11.1, SPRYD4, RP11-2I17.1, DOCK8-AS1, FAM110D, ADGRD2, FAM228B, APOOL, ZNF665, EGFL8, PPP5D1P, LHFPL5, BNIP3P37, KCNE4, FAM227A, PMCHL1, SH2D3A, RP11-648O15.1, AP006285.1, AP006285.2, IGHVII-30-43
